Organism: Arabidopsis thaliana
Source: Gene Ontology annotations
Aspect: biological process
Evidence codes: IBA biological aspect of ancestor; IDA direct assay; IEA electronic annotation; IMP mutant phenotype

Genes annotated directly (15):
- AT2G27360 (GDSL-like Lipase/Acylhydrolase superfamily protein): acts upstream of or within, IMP PMID:40694629
- RWA2 (O-acetyltransferase family protein): involved in, IMP PMID:21212300; IBA
- TBL22 (TRICHOME BIREFRINGENCE-LIKE 22): acts upstream of or within, IMP PMID:22086088
- TBL27 (TRICHOME BIREFRINGENCE-LIKE 27): acts upstream of or within, IMP PMID:22086088
- XT1 (xylosyltransferase 1): acts upstream of or within, IDA PMID:22670626 | involved in, IBA; IEA
- XT2 (UDP-xylosyltransferase 2): acts upstream of or within, IDA PMID:22670626 | involved in, IBA; IEA
- XTH12: acts upstream of or within, IDA PMID:20732879 | involved in, IEA; IBA
- XTH13: acts upstream of or within, IDA PMID:20732879 | involved in, IEA; IBA
- XTH17: acts upstream of or within, IDA PMID:20732879 | involved in, IEA; IBA
- XTH18: acts upstream of or within, IDA PMID:20732879 | involved in, IEA; IBA
- XTH19: acts upstream of or within, IDA PMID:20732879 | involved in, IEA; IBA
- XXT3 (Galactosyl transferase GMA12/MNN10 family protein): acts upstream of or within, IMP PMID:22670626 | involved in, IEA
- XXT4 (Galactosyl transferase GMA12/MNN10 family protein): acts upstream of or within, IDA PMID:22670626
- XXT5: acts upstream of or within, IMP PMID:22670626 | involved in, IEA
- XYL1 (alpha-xylosidase 1): acts upstream of or within, IMP PMID:20801759

Genes annotated directly: involved in, IEA (16):
XTH11, XTH6, XTH9, XTH30, XTH1, XTH8, XTH32, XTH31, XTH26, XTH29, EXGT-A3, XTH3, XTH28, XTH7, XTH2, XTH33

Genes annotated directly: involved in, IBA (5):
TBL15, RWA1, RWA3, TBL14, RWA4

Genes annotated directly: involved in, IEA; IBA (12):
XTH16, XTH24, XTH15, XTH14, TCH4, XTH21, XTH25, XTH4, XTH10, XTR6, XTH5, XTH20

Further genes annotated to more specific terms (15):
FUT5, AT5G04885, FUT8, MUR3, FUT6, FUT4, FUT2, FUT7, FT1, FUT3, GT18, FUT10, RHD1, AT5G20950, FUT9

GO term: xyloglucan metabolic process
The chemical reactions and pathways involving xyloglucan, the cross-linking glycan composed of (1->4)-beta-D-glucan backbone substituted at regular intervals with beta-D-xylosyl-(1->6) residues, which is present in the primary cell wall of most higher plants.
Identifier: GO:0010411
Synonyms: xyloglucan metabolism
Parent terms: is a glucan metabolic process
Child terms with annotated genes: xyloglucan biosynthetic process (18)
